Organism: Homo sapiens
Source: Harmonizome dataset Sanger Dependency Map Cancer Cell Line Proteomics
Set type: cell line
Association: gene-cell line associations by differential expression of genes across cell lines
Measurement: protein expression by mass spectrometry

Higher abundance (98):
- MAX (MYC associated transcriptional regulator X)
- MON2 (MON2 regulator of endosome-to-Golgi trafficking)
- PIP4K2A (phosphatidylinositol-5-phosphate 4-kinase type 2 alpha)
- STOML2 (stomatin like 2)
- ZWINT (ZW10 interacting kinetochore protein)
- DPYD (dihydropyrimidine dehydrogenase)
- PER3 (period circadian regulator 3)
- BAZ2A (bromodomain adjacent to zinc finger domain 2A)
- KRR1 (KRR1 small subunit processome component)
- AKAP12 (A-kinase anchoring protein 12)
- MTRF1L (mitochondrial translation release factor 1 like)
- MTHFD1L (methylenetetrahydrofolate dehydrogenase (NADP+ dependent) 1 like)
- POLR2D (RNA polymerase II subunit D)
- PPIL4 (peptidylprolyl isomerase like 4)
- POLR1C (RNA polymerase I and III subunit C)
- AURKA (aurora kinase A)
- SUN5 (Sad1 and UNC84 domain containing 5)
- HAX1 (HCLS1 associated protein X-1)
- DCUN1D1 (defective in cullin neddylation 1 domain containing 1)
- PNPT1 (polyribonucleotide nucleotidyltransferase 1)
- EEIG2 (EEIG family member 2)
- AATF (apoptosis antagonizing transcription factor)
- RBM27 (RNA binding motif protein 27)
- ESF1 (ESF1 nucleolar pre-rRNA processing protein)
- ABHD16A (abhydrolase domain containing 16A, phospholipase)
- POLE (DNA polymerase epsilon, catalytic subunit)
- WRAP53 (WD repeat containing antisense to TP53)
- IFT122 (intraflagellar transport 122)
- KDM2A (lysine demethylase 2A)
- GPATCH4 (G-patch domain containing 4 (gene/pseudogene))
- DHX37 (DEAH-box helicase 37)
- UTP15 (UTP15 small subunit processome component)
- TCF12 (transcription factor 12)
- FNIP2 (folliculin interacting protein 2)
- PPP2R5E (protein phosphatase 2 regulatory subunit B'epsilon)
- CLIP1 (CAP-Gly domain containing linker protein 1)
- YEATS4 (YEATS domain containing 4)
- GTF3C2 (general transcription factor IIIC subunit 2)
- POLR3C (RNA polymerase III subunit C)
- MAGEA4 (MAGE family member A4)
- SCAF1 (SR-related CTD associated factor 1)
- ZMYM2 (zinc finger MYM-type containing 2)
- THOC7 (THO complex subunit 7)
- USP19 (ubiquitin specific peptidase 19)
- WRAP73 (WD repeat containing, antisense to TP73)
- PSRC1 (proline and serine rich coiled-coil 1)
- PXK (PX domain containing serine/threonine kinase like)
- SIX1 (SIX homeobox 1)
- RPS6KA4 (ribosomal protein S6 kinase A4)
- SHC1 (SHC adaptor protein 1)
- CBLB (Cbl proto-oncogene B)
- ALG13 (ALG13 UDP-N-acetylglucosaminyltransferase subunit)
- TRIP12 (thyroid hormone receptor interactor 12)
- SRA1 (steroid receptor RNA activator 1)
- WDR76 (WD repeat domain 76)
- CDCA7 (cell division cycle associated 7)
- UTP6 (UTP6 small subunit processome component)
- STX18 (syntaxin 18)
- MBD1 (methyl-CpG binding domain protein 1)
- SDE2 (spliceosome associated SDE2)
- TMEM126A (transmembrane protein 126A)
- SIM2 (SIM bHLH transcription factor 2)
- MRGBP (MRG domain binding protein)
- PGAM5 (PGAM family member 5, mitochondrial serine/threonine protein phosphatase)
- UTP14A (UTP14A small subunit processome component)
- NAA35 (N-alpha-acetyltransferase 35, NatC auxiliary subunit)
- SETD7 (SET domain containing 7, histone lysine methyltransferase)
- STAM2 (signal transducing adaptor molecule 2)
- AQR (aquarius intron-binding spliceosomal factor)
- MSH6 (mutS homolog 6)
- IPO8 (importin 8)
- ATG5 (autophagy related 5)
- BRD8 (bromodomain containing 8)
- FTL (ferritin light chain)
- WNT9A (Wnt family member 9A)
- GAK (cyclin G associated kinase)
- CCDC59 (coiled-coil domain containing 59)
- GOLPH3L (golgi phosphoprotein 3 like)
- FANCI (FA complementation group I)
- MARK2 (microtubule affinity regulating kinase 2)
- LRP10 (LDL receptor related protein 10)
- TJAP1 (tight junction associated protein 1)
- AHDC1 (AT-hook DNA binding motif containing 1)
- POLR1D (RNA polymerase I and III subunit D)
- BRIX1 (biogenesis of ribosomes BRX1)
- KIF2C (kinesin family member 2C)
- PREPL (prolyl endopeptidase like)
- GMEB1 (glucocorticoid modulatory element binding protein 1)
- TM9SF2 (transmembrane 9 superfamily member 2)
- RAPGEF2 (Rap guanine nucleotide exchange factor 2)
- CCDC137 (coiled-coil domain containing 137)
- C19orf25 (chromosome 19 open reading frame 25)
- MCTS1 (MCTS1 re-initiation and release factor)
- DUSP12 (dual specificity phosphatase 12)
- EML4 (EMAP like 4)
- ENGASE (endo-beta-N-acetylglucosaminidase)
- SLIRP (SRA stem-loop interacting RNA binding protein)
- KLF16 (KLF transcription factor 16)

Lower abundance (99):
- RAB14 (RAB14, member RAS oncogene family)
- TAF4 (TATA-box binding protein associated factor 4)
- DNM3 (dynamin 3)
- EPS8L2 (EPS8 signaling adaptor L2)
- MBNL1 (muscleblind like splicing regulator 1)
- OCIAD2 (OCIA domain containing 2)
- DNAJB4 (DnaJ heat shock protein family (Hsp40) member B4)
- DDR1 (discoidin domain receptor tyrosine kinase 1)
- TRA2B (transformer 2 beta homolog)
- MED24 (mediator complex subunit 24)
- PYCR2 (pyrroline-5-carboxylate reductase 2)
- RMI2 (RecQ mediated genome instability 2)
- FBXL20 (F-box and leucine rich repeat protein 20)
- HDAC2 (histone deacetylase 2)
- CLCN7 (Cl-/H+ antiporter 7)
- KIF23 (kinesin family member 23)
- TRBV7-1 (T cell receptor beta variable 7-1 (non-functional))
- AP2A1 (adaptor related protein complex 2 subunit alpha 1)
- INTS3 (integrator complex subunit 3)
- POSTN (periostin)
- ITM2C (integral membrane protein 2C)
- ITIH2 (inter-alpha-trypsin inhibitor heavy chain 2)
- SDHA (succinate dehydrogenase complex flavoprotein subunit A)
- DLG1 (discs large MAGUK scaffold protein 1)
- GLCE (glucuronic acid epimerase)
- CRH (corticotropin releasing hormone)
- TCF25 (TCF25 ribosome quality control complex subunit)
- HM13 (histocompatibility minor 13)
- SPCS2 (signal peptidase complex subunit 2)
- ERLIN2 (ER lipid raft associated 2)
- CREB1 (cAMP responsive element binding protein 1)
- RALA (RAS like proto-oncogene A)
- TRIM4 (tripartite motif containing 4)
- HEXA (hexosaminidase subunit alpha)
- RBM4 (RNA binding motif protein 4)
- METTL3 (methyltransferase 3, N6-adenosine-methyltransferase complex catalytic subunit)
- HELZ (helicase with zinc finger)
- ADPGK (ADP dependent glucokinase)
- CPVL (carboxypeptidase vitellogenic like)
- PRPF40A (pre-mRNA processing factor 40A)
- HS2ST1 (heparan sulfate 2-O-sulfotransferase 1)
- KRT19 (keratin 19)
- USP11 (ubiquitin specific peptidase 11)
- LOC100131795
- MTDH (metadherin)
- KIFAP3 (kinesin associated protein 3)
- STK38L (serine/threonine kinase 38 like)
- FNTA (farnesyltransferase, CAAX box, subunit alpha)
- PHF3 (PHD finger protein 3)
- SDSL (serine dehydratase like)
- CALR (calreticulin)
- PIGO (phosphatidylinositol glycan anchor biosynthesis class O)
- NDC80 (NDC80 kinetochore complex component)
- TMED10 (transmembrane p24 trafficking protein 10)
- STK10 (serine/threonine kinase 10)
- NDUFB9 (NADH:ubiquinone oxidoreductase subunit B9)
- MRPL51 (mitochondrial ribosomal protein L51)
- MORF4L1 (mortality factor 4 like 1)
- NR1I3 (nuclear receptor subfamily 1 group I member 3)
- B2M (beta-2-microglobulin)
- HLTF (helicase like transcription factor)
- TMEM115 (transmembrane protein 115)
- SEC62 (SEC62 preprotein translocation factor)
- USO1 (USO1 vesicle transport factor)
- EMC4 (ER membrane protein complex subunit 4)
- PSIP1 (PC4 and SRSF1 interacting protein 1)
- ACTL6A (actin like 6A)
- TP53RK (TP53 regulating kinase)
- DECR1 (2,4-dienoyl-CoA reductase 1)
- VKORC1L1 (vitamin K epoxide reductase complex subunit 1L1)
- CDKN2AIP (CDKN2A interacting protein)
- QDPR (quinoid dihydropteridine reductase)
- PGP (phosphoglycolate phosphatase)
- ATP1B1 (ATPase Na+/K+ transporting subunit beta 1)
- EXOC2 (exocyst complex component 2)
- GCA (grancalcin)
- SOX6 (SRY-box transcription factor 6)
- NDUFC2 (NADH:ubiquinone oxidoreductase subunit C2)
- GTPBP1 (GTP binding protein 1)
- TIAL1 (TIA1 cytotoxic granule associated RNA binding protein like 1)
- RNPS1 (RNA binding protein with serine rich domain 1)
- LPCAT1 (lysophosphatidylcholine acyltransferase 1)
- TECR (trans-2,3-enoyl-CoA reductase)
- SLMAP (sarcolemma associated protein)
- BCAR1 (BCAR1 scaffold protein, Cas family member)
- ARL6IP5 (ARF like GTPase 6 interacting protein 5)
- PREX1 (phosphatidylinositol-3,4,5-trisphosphate dependent Rac exchange factor 1)
- BCL2L13 (BCL2 like 13)
- TTTY16 (testis expressed transcript, Y-linked 16)
- HADH (hydroxyacyl-CoA dehydrogenase)
- PRDX2 (peroxiredoxin 2)
- TFAP4 (transcription factor AP-4)
- SRSF1 (serine and arginine rich splicing factor 1)
- MSK32
- SCAMP2 (secretory carrier membrane protein 2)
- TRIP4 (thyroid hormone receptor interactor 4)
- CDC42 (cell division cycle 42)
- TTLL12 (tubulin tyrosine ligase like 12)
- PDS5B (PDS5 cohesin associated factor B)

Set: NCI-H23
Link: https://cellmodelpassports.sanger.ac.uk/passports/SIDM00138
